lens subluxation
Rattus norvegicus, Alliance of Genome Resources disease annotations

Incomplete rupture of the zonule with the displaced lens remaining behind the pupil. In dislocation, or complete rupture, the lens is displaced forward into the anterior chamber or backward into the vitreous body. When congenital, this condition is known as ECTOPIA LENTIS.

Identifier: DOID:11364
Synonyms: lens dislocation; Lens Dislocation and Subluxation; Lens Dislocations; lens subluxations; subluxation of lens
Parent terms: is a lens disease
Child terms with annotated genes: Ectopia Lentis (4)
Evidence codes: IEA electronic annotation

Associated genes (2):
- Asph (aspartate-beta-hydroxylase): implicated via orthology, IEA based on ASPH (Hsa)
- Fbn1 (fibrillin 1): implicated via orthology, IEA based on FBN1 (Hsa)

Further genes annotated to more specific terms (3):
- Adamtsl4 (ADAMTS-like 4)
- Hspg2 (heparan sulfate proteoglycan 2)
- Thsd4 (thrombospondin type 1 domain containing 4)
